Organism: Rattus norvegicus
Source: TISSUES (Jensen lab), experiments channel; confidence from 1 to 5 (part 3 of 4)
Aspect: BrendaTissueOBO

Genes annotated directly: confidence 1, BodyMap; MIT, continued:
Lgalsl Lhx8 Lias Lig4 Lilra5 Lilrb3 Limd1 Lime1 Limk2 Lims1 Lims2 Lin37 Lin52 Lin54 Lin7a Lipo1 Litaf Lix1l Llgl2 Lman2l Lmf1 Lmf2 Lmna Lmnb1 Lmtk2
Lnpk Lnx2 LOC100364509 LOC100911110 LOC100911841 LOC102547287 LOC102555217 LOC102555453-2 LOC108348302 Loxl4 Lpin1 Lpin2 Lpin3 Lpl Lrat Lrch3 Lrif1 Lrig1 Lrig3 Lrp10 Lrp11 Lrp4 Lrpap1 Lrrc28 Lrrc40
Lrrc41 Lrrc42 Lrrc47 Lrrc57 Lrrc8a Lrrc8b Lrrc8d Lrrfip1 Lrrfip2 Lrtm2 Lrwd1 Lsg1 Lsm1 Lsm10 Lsm12 Lsm14a Lsm3 Lsm4 Lsm7 Lta4h Ltc4s Ltn1 Lto1 Ltv1 Luc7l1
Luc7l3 Lurap1l Ly6e Lyar Lyc2 Lyn Lypla2 Lyplal1 Lyrm1 Lyrm2 Lyrm4 Lyset Lysmd3 Lysmd4 Lyve1 Lyz2 Lzic Lztfl1 Lztr1 Lzts3 M0R6W5_RAT M0R701_RAT M0R8A4_RAT M0R921_RAT M0R9G9_RAT
M0RDP8_RAT M0RDR0_RAT M0RDV6_RAT Mab21l3 Macf1 Macir Mad1l1 Mad2l2 Maf Maf1 Mafb Mafg Mafk Mageh1 Magi1 Magi3 Magix Magoh Maip1 Mak16 Malsu1 Malt1 Man1b1 Man2c1 Manbal
Manea Map1lc3a Map2k1 Map2k4 Map2k5 Map2k7 Map3k11 Map3k13 Map3k20 Map3k4 Map4 Map4k3 Map4k5 Map7 Map7d1 Mapk1 Mapk1ip1l Mapk8 Mapk8ip3 Mapkap1 Mapkapk2 Mapkapk5 Mapre1 Marcks Mark3
Marveld1 Mat2a Mat2b Matr3 Mau2 Mavs Max Mb21d2 Mbd1 Mbd2 Mbip Mblac2 Mbp Mbtd1 Mbtps1 Mcat Mcc Mccc1 Mcm3ap Mcm7 Mcmbp Mcoln1 Mcrip2 Mcts1 Mcu
Mcur1 Mdm2 Mdn1 Mdp1 Me3 Meaf6 Meak7 Mecr Med1 Med10 Med11 Med12 Med13l Med14 Med15 Med17 Med19 Med20 Med21 Med23 Med24 Med27 Med28 Med29 Med30
Med31 Med4 Med6 Med7 Med8 Mef2a Mef2d Megf9 Meis1 Memo1 Men1 Mertk Mesd Mest Metap1 Metap2 Mettl14 Mettl16 Mettl18 Mettl22 Mettl23 Mettl25 Mettl26 Mettl3 Mettl5
Mettl9 Mex3c Mfap3 Mfap3l Mff Mfge8 Mfsd1 Mfsd11 Mfsd4b3 Mfsd6 Mfsd8 Mgp Mgrn1 Mib1 Mib2 Micu1 Micu2 Mief1 Mief2 Mien1 Mier1 Mier3 Mif4gd Miga2 Mims1
Mindy1 Mink1 Minpp1 Mios Miox Mis12 Miso1 Mitd1 Mix23 Mkks Mknk1 Mkrn1 Mkrn2 Mlh3 Mlkl Mllt10 Mmaa Mmachc Mmd2 Mmgt1 Mmp15 Mms19 Mnat1 Mob1b Mob2
Mob3b Mob4 Mocos Mon1a Mon1b Mon2 Morc3 Mospd1 Mospd2 Mpdu1 Mpdz Mphosph10 Mphosph6 Mpi Mplkip Mppe1 Mprip Mpv17 Mpv17l Mpv17l2 Mre11 Mri1 Mroh1 Mrpl10 Mrpl11
Mrpl12 Mrpl13 Mrpl19 Mrpl2 Mrpl21 Mrpl24 Mrpl28 Mrpl3 Mrpl35 Mrpl37 Mrpl38 Mrpl39 Mrpl4 Mrpl40 Mrpl41 Mrpl42 Mrpl44 Mrpl45 Mrpl46 Mrpl47 Mrpl48 Mrpl49 Mrpl51 Mrpl55 Mrpl57
Mrpl58 Mrpl9 Mrps10 Mrps11 Mrps14 Mrps15 Mrps17 Mrps18a Mrps18c Mrps22 Mrps23 Mrps24 Mrps26 Mrps27 Mrps30 Mrps31 Mrps35 Mrps5 Mrps9 Mrrf Mrs2 Mrto4 Ms4a6a Msantd4 Msantd5
Msh2 Msh3 Msh6 Msi2 Msl1 Msl2 Msl3 Msn Msr1 Msrb2 Mta1 Mta2 Mtap Mtch1 Mterf1 Mterf3 Mterf4 Mtf2 Mtfmt Mtfp1 Mtfr1 Mtg1 Mthfs Mtif2 Mtif3
Mtm1 Mtmr1 Mtmr10 Mtmr12 Mtmr14 Mtmr2 Mtmr3 Mtmr4 Mtmr6 Mtmr7 Mtmr9 Mto1 Mtor Mtpap Mtr Mtres1 Mtrex Mtrf1 Mtrf1l Mtrr Mtss1 Mturn Mtx1 Mul1 Mvd
Mvk Mvp Mx2 Mxd4 Mxi1 Mybbp1a Mycbp Mycbp2 Myd88 Myef2 Myg1 Myl9 Mynn Myo10 Myo18a Myo1c Myo1d Myo5b Myo6 Myo9b Myorg Mysm1 N4bp1 N4bp2 N4bp2l2
Naa15 Naa16 Naa20 Naa25 Naa30 Naa35 Naa50 Nab1 Nabp1 Nabp2 Nacc2 Nadsyn1 Nae1 Naga Nagk Naglu Nanp Nans Nap1l1 Nap1l4 Napg Napsa Narf Nars2 Nasp
Nat1 Nat9 Nav2 Naxe Nbas Nbn Ncald Ncaph2 Ncbp1 Ncbp3 Nceh1 Nck1 Nckap1l Ncoa1 Ncoa2 Ncoa3 Ncoa6 Ndufa12 Ndufab1 Ndufaf1 Ndufaf3 Ndufaf4 Ndufaf5 Ndufaf7 Ndufaf8
Ndufs5-ps2 Necap1 Necap2 Nedd1 Nedd4l Nedd9 Neil1 Nek4 Nek6 Nek7 Nelfa Nelfb Nelfcd Nelfe Nenf Neo1 Neu1 Neurl4 Nf1 Nf2 Nfat5 Nfe2l1 Nfib Nfic Nfil3
Nfix Nfkb1 Nfkbia Nfkbib Nfkbiz Nfrkb Nfu1 Nfyb Nfyc Ngdn Ngef Ngrn Nherf2 Nhlrc2 Nhlrc3 Nicn1 Nid1 Nif3l1 Nifk Nip7 Nipa1 Nipa2 Nipal1 Nipsnap2 Nisch
Nkapd1 Nkiras1 Nktr Nlk Nmd3 Nme7 Nmnat1 Nmnat3 Nmral1 Nob1 Noc2l Noc3l Nod1 Nol10 Nol7 Nol9 Nolc1 Nom1 Nomo1 Nop16 Nop53 Nop56 Nop58 Nop9 Nopchap1
Nosip Nostrin Notch2 Nox4 Npat Npepl1 Npepps Nphp1 Nploc4 Npm3 Nprl2 Nptn Nqo1 Nqo2 Nr0b2 Nr1d2 Nr1h2 Nr1i3 Nr2c1 Nr2c2 Nr2c2ap Nr2f2 Nr3c2 Nr5a2 Nras
Nrbf2 Nrbp2 Nrdc Nrde2 Nrf1 Nrip1 Nrp1 Nrp2 Nsa2 Nsd1 Nsd2 Nsd3 Nsf Nsmaf Nsmce1 Nsmce2 Nsmce4a Nsun2 Nsun5 Nt5c2 Nt5c3a Nt5dc1 Ntf3 Nthl1 Ntmt1
Ntpcr Nuak2 Nubp1 Nubp2 Nubpl Nudcd1 Nudt12 Nudt14 Nudt16 Nudt18 Nudt2 Nudt21 Nudt22 Nudt5 Nudt6 Nudt7 Nudt8 Nudt9 Nufip1 Nufip2 Numa1 Numb Nup133 Nup153 Nup155
Nup160 Nup205 Nup35 Nup43 Nup50 Nup54 Nup58 Nup62 Nup85 Nup88 Nup93 Nup98 Nupr2 Nus1 Nutf2 Nxf1 Nxn Nxpe1 Nxt1 Nxt2 Oard1 Oas1a Ocel1 Ocln Ocrl
Odc1 Odf2 Odr4 Ofd1 Oga Ogfod3 Ogfr Ogt Oit3 Ola1 Olr59 Oma1 Opa3 Orai1 Orai3 Orc2 Orc4 Orc5 Osbp Osbpl8 Oser1 Osgep Ostm1 Otub1 Otub2
Otud4 Otud5 Otud6b Otud7b Otulin Oxa1l Oxnad1 Oxsr1 P2rx4 P2rx7 P4ha1 P4ha2 Pabir1 Pabpc4 Pacs2 Pacsin2 Pacsin3 Paf1 Paip2b Pak1 Pals1 Pam Pam16 Pan2 Pan3
Pank2 Pank4 Paox Paqr3 Pard3 Pard3b Parg Parl Parp1 Parp10 Parp12 Parp16 Parp2 Parp3 Parp6 Parva Patj Patl1 Pawr Paxbp1 Pbdc1 Pbrm1 Pbx1 Pbx2 Pbxip1
Pcbd2 Pcbp4 Pcdh18 Pcf11 Pcgf3 Pcid2 Pcif1 Pck2 Pcm1 Pcmt1 Pcmtd2 Pcna Pcnx1 Pcnx3 Pcsk5 Pcsk6 Pcsk7 Pctp Pcyt1a Pdcd10 Pdcd11 Pdcd2 Pdcd4 Pdcd7 Pdcl
Pdcl3 Pde2a Pde4b Pde4d Pde4dip Pde8a Pdf Pdgfra Pdgfrb Pdhx Pdik1l Pdlim1 Pdlim5 Pdpk1 Pdpr Pdrg1 Pds5b Pdss2 Pdxdc1 Pdxk Pdxkl1 Pdzd11 Pdzd8 Pea15 Peg3
Peli1 Pes1 Pet100 Pex1 Pex10 Pex11a Pex11b Pex11g Pex14 Pex2 Pex3 Pex39 Pex6 Pex7 Pf4 Pfdn2 Pfdn4 Pfkfb1 Pfkfb2 Pfkl Pgam5 Pgap2 Pgcka1 Pggt1b Pgls
Pgm2 Pgm3 Pgp Pgs1 Phactr4 Phaf1 Phax Phc2 Phf14 Phf20 Phf20l1 Phf20l1-2 Phf21a Phf23 Phf3 Phf5a Phf7 Phf8 Phkb Phkg2 Phldb2 Phlpp1 Phospho2 Phrf1 Phtf1
Phtf2 Pi4k2a Pi4kb Pias1 Pias2 Pibf1 Pick1 Pigc Pigf Pigh Pigl Pigp Pigq Pigs Pigt Pigu Pigw Pigx Pigy Pih1d1 Pik3ap1 Pik3c2g Pik3c3 Pik3cb Pik3r2
Pik3r4 Pikfyve Pim3 Pin1 Pin4 Pinx1 Pip4k2b Pip4k2c Pip4p1 Pip4p2 Pip5k1a Pir Pisd Pithd1 Pitpna Pitrm1 Pja1 Pja2 Pkd1 Pkm Pkn1 Pkn2 Pknox1 Pla2g15 Plac8
Plcb1 Plcb3 Plce1 Plcl2 Pld1 Pld3 Pld4 Plec Plekha1 Plekha3 Plekha5 Plekha8 Plekhf1 Plekhf2 Plekhg3 Plekhj1 Plekhm1 Plgrkt Plod1 Plod3 Plpbp Plpp1 Plpp2 Plpp5 Plpp6
Plppr1 Plrg1 Pls1 Pltp Pm20d1 Pml Pmm1 Pnisr Pnkp Pnn Pno1 Pnpla7 Pnpo Pnpt1 Pnrc1 Poc1b Pofut1 Pofut2 Pogk Poglut1 Poglut2 Poglut3 Polb Pold3 Poldip3
Pole4 Polg2 Poll Polr1a Polr1b Polr1c Polr1d Polr1f Polr1h Polr2a Polr2c Polr2d Polr2f Polr2g Polr3a Polr3b Polr3c Polr3d Polr3e Polr3f Polr3g Polr3gl Polr3h Polr3k Polrmt
Pomgnt1 Pomk Pomt1 Pop4 Pop5 Pop7 Pot1 Ppan Ppara Ppat Ppcs Ppfia1 Ppfibp1 Ppfibp2 Pphln1 Ppid Ppie Ppif Ppig Ppih Ppil1 Ppil2 Ppil3 Ppil4 Ppm1b
Ppm1f Ppm1g Ppm1h Ppme1 Ppox Ppp1r11 Ppp1r12a Ppp1r14a Ppp1r14b Ppp1r16a Ppp1r2 Ppp1r21 Ppp1r37 Ppp1r7 Ppp2cb Ppp2r1b Ppp2r2a Ppp2r2d Ppp2r3a Ppp2r3c Ppp2r5c Ppp2r5d Ppp2r5e Ppp3ca Ppp3cc
Ppp3r1 Ppp4c Ppp4r1 Ppp4r3a Ppp5c Ppp6r1 Ppp6r2 Ppt1 Pptc7 Ppwd1 Pqbp1 Pradc1 Prcc Prcp Prdm2 Prdm4 Prelid3b Prelp Prepl Prg4 Prim1 Prkaa1 Prkacb Prkag2 Prkar2a
Prkca Prkcd Prkci Prkra Prmt1 Prmt3 Prmt5 Prmt7 Prmt9 Prorp Prorsd1 Prpf18 Prpf3 Prpf38a Prpf38b Prpf39 Prpf4 Prpf4b Prpsap2 Prr13 Prr14l Prr16 Prrc1 Prrc2b Prss23
Prss53 Prune1 Prxl2b Prxl2c Psd3 Psd4 Psen1 Psen2 Psip1 Pskh1 Psmb6l1 Psmb8 Psmd9 Psme3 Psme3ip1 Psmg2 Psmg3 Psmg4 Pspc1 Psph Ptbp2 Ptbp3 Ptcd1 Ptcd3 Ptch1
Ptdss2 Pter Ptger3 Ptges2 Ptgfr Ptgr3 Ptgs1 Pth1r Ptk2 Ptk6 Ptpmt1 Ptpn1 Ptpn11 Ptpn12 Ptpn2 Ptpn3 Ptpn6 Ptpn9 Ptpra Ptprc Ptprg Ptprk Ptprm Ptprs Ptrh2
Pts Pum1 Pum2 Pum3 Pura Pus1 Pus3 Pwp1 Pwp2 Pwwp2a Pxdc1 Pxk Pxmp4 Pxn Pxylp1 Pycard Pygo2 Pyroxd1 Pyroxd2 Q7TQ77_RAT Qng1 Qpctl Qrich1 Qrsl1 Qsox1
Qtman R3hcc1 R3hcc1l R3hdm4 Rab11fip2 Rab11fip3 Rab11fip4 Rab12 Rab13 Rab20 Rab21 Rab28 Rab29 Rab2b Rab30 Rab32 Rab33b Rab34 Rab35 Rab38 Rab3gap1 Rab3gap2 Rab3ip Rab43 Rab4a
Rab4b Rab8b Rabep2 Rabepk Rabgap1 Rabgap1l Rabgef1 Rabggta Rabl3 Rabl6 Rac2 Rad1 Rad17 Rad23a Rad50 Rad51d Rae1 Rai14 Rala Ralbp1 Ralgapb Ralgps2 Ramac Ramp1 Ranbp1
Ranbp10 Ranbp3 Ranbp9 Rangap1 Rangrf Rap1a Rap1gds1 Rap2c Rapgef1 Rapgef2 Rapgef4 Raph1 Rara Rars2 Rasa1 Rasd1 Rasgef1b Rasgrp3 Rassf6 Rassf7 Rassf8 Rb1 Rb1cc1 Rbbp4 Rbbp5
Rbbp6 Rbbp8 Rbbp9 Rbck1 Rbfox2 Rbks Rbl2 Rbm10 Rbm14 Rbm15 Rbm15b Rbm17 Rbm18 Rbm22 Rbm25l1 Rbm26 Rbm27 Rbm3 Rbm33 Rbm34 Rbm4 Rbm42 Rbm45 Rbm48 Rbm6
Rbm7 Rbms1 Rbmx Rbpj Rbpms2 Rbsn Rcan2 Rcc1l Rcc2 Rce1 Rchy1 Rcn1 Rcn2 Rcor1 Rcor1-2 Rcsd1 Rdh10 Rdh13 Rdh14 Rdm1 Recql Recql5 Reep4 Reep5 Reg4
Rela Relch Reln Repin1 Resf1 Resp18 Rest Retreg2 Retreg3 Rev1 Rex1bd Rexo2 Rexo4 Rfc1 Rfc2 Rfc3 Rfc4 Rfc5 Rfesd Rffl Rfng Rft1 Rfxank RGD1311745 Rgp1
Rgs16 Rgs3 Rgs5 Rhbdd3 Rhob Rhobtb1 Rhobtb3 Rhoc Rhod Rhoq Rhot1 Rhot2 Rhpn2 Ric1 Ric8a Ric8b Rilp Rilpl2 Rin2 Rint1 Riok1 Riok2 Riox2 Ripk1 Ripk4
Rit1 Rlf Rmc1 Rmdn3 Rmi1 Rmp24 Rn50_1_1359.1 Rnaseh1 Rnaseh2a Rnaseh2b Rnaseh2c Rnf115 Rnf121 Rnf123 Rnf126 Rnf138 Rnf144b Rnf146 Rnf152 Rnf166 Rnf167 Rnf168 Rnf170 Rnf185 Rnf187
Rnf19a Rnf2 Rnf20 Rnf214 Rnf215 Rnf216 Rnf217 Rnf220 Rnf25 Rnf26 Rnf31 Rnf38 Rnf39 Rnf40 Rnf41 Rnf6 Rnf7 Rnf8 Rnft1 Rngtt Rnls Rnmt Rnpc3 Rnpep Rnps1
Rock2 Rogdi Rpa1 Rpain Rpap2 Rpe Rpf1 Rpf2 Rpia Rpl10l Rpl31l4 Rpl6-ps1 Rpp14 Rpp40 Rprd1a Rprd1b Rps19bp1 Rps24l7 Rps4x-ps13 Rps6ka1 Rps6kb1 Rps6kb2 Rps6kc1 Rptor Rpusd3
Rpusd4 Rraga Rragc Rras Rras2 Rreb1 Rrm1 Rrm2b Rrn3 Rrp1 Rrp36 Rrs1 Rsbn1l Rsf1 Rsrc2 Rsu1 RT1-Ba RT1-Bb RT1-CE10 RT1-CE5 RT1-CE7 RT1-Db1 RT1-T24-3 RT1-T24-4 Rtca
Rtel1 Rtf2 Rtn3 Rtn4 Rtn4ip1 Rtp4 Rufy1 Rufy3 Rundc1 Rusf1 Ruvbl1 Ruvbl2 Rwdd1 Rwdd2b Rwdd4 Rxrg Rybp Ryk S100a10 S100a13 S100a16 S100a6 S100pbp Sae1 Safb
Sall1 Samd8 Samm50 Samtor Sap18 Sap30l Sarnp Sart1 Sash1 Sat2 Sav1 Saysd1 Sbds Sbf1 Sbf2 Sbno1 Sbno2 Scaf11 Scaf8 Scamp2 Scamp4 Scap Scaper Scfd2 Sclt1
Sco1 Scoc Scrn2 Scrn3 Scyl1 Scyl2 Scyl3 Sdc3 Sdccag8 Sde2 Sdhaf3 Sdhaf4 Sdsl Sec16a Sec22a Sec23ip Sec24a Sec24b Sec24d Sec31a Sec61a2 Secisbp2 Sectm1a Sectm1b Selenos
Sema4b Senp2 Senp3 Senp6 Sephs1 Septin10 Septin11 Septin4 Septin9 Serf1 Sergef Serinc5 Serpina10 Serpina7 Serpinb6a Serpinb9 Serpine2 Serpinh1 Sertad1 Sertad2 Sesn1 Sesn2 Sesn3 Sestd1 Setd2
Setd3 Setd4 Setd5 Setd6 Setdb1 Setdb2 Setx Sez6 Sf1 Sf3a1 Sf3a3 Sf3b2 Sf3b3 Sf3b6 Sfmbt1 Sfswap Sft2d1 Sft2d2 Sfxn5 Sgf29 Sgk1 Sgk2 Sgk3 Sgms1 Sgms2
Sgpp1 Sgsm3 Sgta Sh2b3 Sh2d4a Sh3bgrl2 Sh3bgrl3 Sh3bp2 Sh3d19 Sh3gl1 Sh3gl3 Sh3glb1 Sh3glb2 Sh3yl1 Sharpin Shb Shc1 Shf Shisa5 Shoc2 Shroom1 Shroom2 Shtn1 Siae Siah1
Siah2 Sigirr Siglecf Sik1 Sik2 Sik3 Sike1 Simc1 Sin3a Sipa1l1 Siral1 Sirpa Sirt2 Sirt5 Sirt7 Skap2 Skic2 Skic3 Skic8 Slain2 Slbp Slc10a7 Slc11a1 Slc11a2 Slc12a2
Slc12a4 Slc12a7 Slc13a3 Slc15a4 Slc16a10 Slc17a4 Slc17a5 Slc17a9 Slc18b1 Slc1a2 Slc20a1 Slc20a2 Slc22a17 Slc22a5 Slc23a2 Slc25a12 Slc25a16 Slc25a17 Slc25a26 Slc25a28 Slc25a32 Slc25a33 Slc25a37 Slc25a38 Slc25a4
Slc25a40 Slc25a42 Slc25a44 Slc25a46 Slc25a48 Slc26a8 Slc2a5 Slc2a9 Slc30a4 Slc30a5 Slc30a6 Slc30a7 Slc30a9 Slc31a2 Slc34a2 Slc35a1 Slc35a2 Slc35a4 Slc35b1 Slc35b2 Slc35b3 Slc35b4 Slc35d2 Slc35e1 Slc35e3
Slc35f5 Slc35f6 Slc35g1 Slc37a3 Slc38a10 Slc38a2 Slc38a9 Slc39a11 Slc39a3 Slc39a4 Slc39a8 Slc39a9 Slc3a2 Slc43a1 Slc44a2 Slc45a3 Slc46a1 Slc46a3 Slc49a4 Slc4a1ap Slc4a2 Slc4a4 Slc50a1 Slc60a2a Slc67a2
Slc68a1 Slc6a12 Slc6a6 Slc6a9 Slc71a2 Slc7a5 Slc7a6os Slc7a7 Slc8b1 Slc9a6 Slc9a8 Slf2 Slfn2 Slfn5 Slirp Slk Slmap Slpi Slu7 Slx1b Slx9 Smad1 Smad2 Smad3 Smad5
Smad7 Smagp Smap1 Smap2 Smarca2 Smarca4 Smarca5 Smarcad1 Smarcal1 Smarcc1 Smarcc2 Smarcd2 Smarce1 Smc1a Smc3 Smc4 Smc5 Smco4 Smcr8 Smg5 Smg6 Smg7 Smim1 Smim11 Smim12
Smim15 Smim19 Smim26 Smim8 Smn1 Smndc1 Smpd2 Smpd4 Smurf2 Smyd2 Snai2 Snap23 Snap29 Snap47 Snapc1 Snapc3 Snapc5 Snapin Snrk Snrnp35 Snrnp40 Snrnp48 Snrpa Snrpa1 Snrpb2
Snrpc Snrpd1 Snrpd2 Snrpd3 Snrpe Snrpg Snta1 Sntb1 Snu13 Snupn Snw1 Snx1 Snx11 Snx12 Snx14 Snx17 Snx18 Snx19 Snx24 Snx25 Snx27 Snx30 Snx33 Snx4 Snx6
Snx7 Snx8 Snx9 Socs4 Socs5 Socs6 Sod3 Sorbs1 Sorbs2 Sorbs3 Sort1 Sos1 Sos2 Sowahb Sox5 Sox6 Sp1 Sp110 Sp140 Spa17 Spag7 Sparcl1 Spart Spast Spata13
Spcs1 Spcs2 Specc1l Spg11 Spg7 Sphk2 Spidr Spin1 Spink3 Spns1 Spop Spopl Sppl3 Spr Spred1 Spry1 Spryd3 Spryd4 Spsb3 Sptlc1 Sptlc2 Spty2d1 Sqle Srbd1 Srcap
Srebf2 Srek1 Srek1ip1 Srf Srgap2 Srgn Sri Srp14 Srp19 Srp68 Srp72 Srp9 Srpk1 Srpk2 Srrm1 Srrt Srsf10 Srsf11 Srsf6 Srsf7 Srsf9 Ss18 Ssb Ssbp1 Ssh2
Ssh3 Ssrp1 Ssx2ip St3gal1 St3gal3 St3gal4 St6galnac4 St6galnac6 St7l St8sia3 Stab2 Stag1 Stam2 Stambp Stard13 Stard3 Stard4 Stard7 Stat5a Stat5b Stat6 Stau1 Steap3 Steap4 Steep1
Stim1 Stim2 Stimate Stk11 Stk17b Stk24 Stk25 Stk3 Stk38 Stk38l Stk4 Stn1 Stom Stradb Strap Strbp Strip1 Strn Strn4 Sts Stub1 Stx12 Stx16 Stx17 Stx18
Stx2 Stx4 Stx6 Stx8 Stxbp2 Stxbp3 Stxbp4 Stxbp5 Stxbp6 Styx Suco Suds3 Sugt1 Sulf2 Sult1c2a Sumf1 Sumf2 Sun2 Supt16h Supt4h1 Supt5h Supt6h Supt7l Supv3l1 Surf6
Susd6 Svil Svip Swap70 Swt1 Syap1 Syncrip Syngr1 Synj1 Synj2bp Sypl1 Sys1 Syvn1 Szrd1 Tab1 Tab2 Taco1 Tada1 Tada2a Tada2b Tada3 Taf11 Taf12 Taf13 Taf1d
Taf2 Taf5l1 Taf6 Taf7 Tagln Tagln2 Tamm41 Tanc1 Tango6 Tank Taok2 Taok3 Tap1 Tapbpl Tarbp2 Tasor Tatdn1 Tatdn2 Tax1bp3 Tbc1d10a Tbc1d10b Tbc1d13 Tbc1d14 Tbc1d15 Tbc1d17
Tbc1d2 Tbc1d20 Tbc1d22a Tbc1d22al Tbc1d23 Tbc1d2b Tbc1d31 Tbc1d5 Tbc1d8 Tbc1d9b Tbcc Tbccd1 Tbcd Tbce Tbcel Tbck Tbk1 Tbl1x Tbl1xr1 Tbl2 Tbl3 Tbp Tbpl1 Tbrg1 Tbx3
Tc2n Tcaim Tcea3 Tceal9 Tceanc2 Tcerg1 Tcf20 Tcirg1 Tcp11l2 Tcta Tdg Tdp2 Tead1 Tec Tecpr1 Tecpr2 Tef Tefm Tek Telo2 Tent4a Tent4b Tent5a Tent5c Terf1
Terf2ip Tert Tex10 Tex12 Tfam Tfb2m Tfcp2 Tfdp1 Tfdp2 Tfe3 Tfg Tfip11 Tfpi Tfrc Tgds Tgfbr1 Tgfbr3 Tgfbrap1 Tgif1 Tgs1 Thap11 Thap2 Thap3 Them6 Them7
Thnsl2 Thoc1 Thoc2 Thoc3 Thoc5 Thoc7 Thop1 Thrb Thtpa Thumpd3 Thyn1 Tial1 Tie1 Tigd2 Timcc Timm10 Timm10b Timm21 Timm22 Timm29 Timm8a1 Timm9 Timmdc1 Timp2 Timp3
Tinf2 Tiparp Tiprl Tjp1 Tjp2 Tjp3 Tk1 Tk2 Tle1 Tlk2 Tlr3 Tm2d1 Tm2d2 Tm2d3 Tm6sf2 Tm7sf3 Tm9sf1 Tmc3 Tmcc1 Tmcc3 Tmco6 Tmed1 Tmed3 Tmed4 Tmem109
Tmem11 Tmem115 Tmem120a Tmem126a Tmem126b Tmem127 Tmem128 Tmem129 Tmem131 Tmem131l Tmem141 Tmem143 Tmem144 Tmem147 Tmem150c Tmem160 Tmem161a Tmem161b Tmem164 Tmem165 Tmem167b Tmem170a Tmem175 Tmem179b Tmem18
Tmem181 Tmem185a Tmem185b Tmem186 Tmem19 Tmem192 Tmem203 Tmem204 Tmem209 Tmem214 Tmem216 Tmem218 Tmem219 Tmem220 Tmem222 Tmem230 Tmem242 Tmem243 Tmem250 Tmem254 Tmem258b Tmem260 Tmem263 Tmem268 Tmem39a
Tmem39b Tmem42 Tmem47 Tmem50b Tmem62 Tmem63a Tmem64 Tmem68 Tmem69 Tmem70 Tmem82 Tmem86a Tmem87a Tmem87b Tmem94 Tmem98 Tmem9b Tmlhe Tmod3 Tmpo Tmtc4 Tmub1 Tmub2 Tmx2 Tmx3
Tmx4 Tnfaip1 Tnfaip2 Tnfaip8l1 Tnfrsf11b Tnfrsf1b Tnfsf10 Tnfsf13 Tnip1 Tnpo1 Tnpo2 Tnpo3 Tnrc6a Tnrc6b Tnrc6c Tns1 Tns2 Tns3 Tob1 Toe1 Tollip Tom1 Tom1l1 Tom1l2 Tomm34
Tomm40 Tomm40l Tomm70 Top1 Top1mt Top3a Top3b Topbp1 Topors Tor1a Tor1aip1 Tor1b Tor2a Tor3a Tox4 Tp53 Tp53bp1 Tp53bp2 Tp53i13 Tp53i3 Tp53rka Tpcn2 Tpd52 Tpd52l2 Tpgs1
Tpk1 Tpm1 Tpm2 Tpm4 Tpp2 Tpr Tpra1 Tpst2 Tra2a Trabd Traf2 Traf3ip2 Traf4 Traf6 Traf7 Trafd1 Trak1 Trak2 Trappc1 Trappc10 Trappc11 Trappc12 Trappc2l Trappc3 Trappc4
Trappc5 Trappc6a Trappc6b Trappc8 Trappc9 Trex1 Trib1 Trim11 Trim14 Trim2 Trim21 Trim23 Trim24 Trim25 Trim26 Trim28 Trim33 Trim34 Trim39 Trim41 Trim44 Trim65 Trim8 Trio Trip11
Trip4 Trip6 Trit1 Trmt1 Trmt10b Trmt10c Trmt11 Trmt1l Trmt2a Trmt44 Trmt5 Trmt6 Trmu Trnt1 Trpm2 Trub2 Tsc1 Tsc2 Tsc22d2 Tsen15 Tsfm Tsg101 Tshz1 Tslig2 Tsn
Tsnax Tspan13 Tspan14 Tspan3 Tspan33 Tspan6 Tspo Tspyl1 Tsr1 Tssc4 Tstd2 Tstd3 Ttc1 Ttc13 Ttc14 Ttc17 Ttc19 Ttc21b Ttc23 Ttc24 Ttc27 Ttc3 Ttc32 Ttc33 Ttc38
Ttc4 Ttc5 Ttc7a Ttc7b Ttc9c Tti1 Tti2 Ttll4 Ttpal Ttyh2 Tubb2a Tubg1 Tubgcp2 Tubgcp3 Tubgcp4 Tubgcp5 Tubgcp6 Tusc2 Tut1 Twnk Twsg1 Txlna Txlng Txndc11 Txnl4b
Txnrd2 Tyk2 Tyms Tyrobp Tysnd1 Tyw1 Tyw2 Tyw5 U2af1 U2af1l4 U2af2 U2surp Uap1 Uba2 Uba3 Uba5 Uba6 Uba7 Ubac1 Ubac2 Ubald2 Ubap1 Ubap2l Ube2a Ube2d2
Ube2e1 Ube2e2 Ube2e3 Ube2g2 Ube2j1 Ube2j2 Ube2k Ube2l6 Ube2m Ube2q1 Ube2q2 Ube2s Ube2v2 Ube2z Ube3a Ube3b Ube4b Ubfd1 Ubl7 Ublcp1 Ubn1 Ubn2 Ubp1 Ubqln4 Ubr1
Ubr4 Ubr7 Ubtf Ubxn2a Ubxn6 Ubxn8 Uchl5 Uck1 Uckl1 Ufd1 Ufl1 Ufm1 Uhrf2 Uimc1 Ulk1 Ulk2 Umps Unc45a Unc50 Unc93b1 Ung Upf1 Upf2 Upf3b Upp2
Uqcc1 Uqcc2 Uqcc3 Uqcc4 Uqcc6 Urb1 Urgcp Uri1 Urm1 Uros Usf1 Usp1 Usp10 Usp12 Usp14 Usp16 Usp18 Usp19 Usp21 Usp22 Usp25 Usp28 Usp3 Usp32 Usp33
Usp36 Usp38 Usp39 Usp40 Usp45 Usp46 Usp48 Usp5 Usp6nl Usp8 Uspl1 Utp11 Utp14a Utp15 Utp18 Utp4 Utp6 Utrn Uvrag Uxs1 Vac14 Vamp3 Vamp4 Vamp5 Vangl1
Vapb Vars1 Vasp Vav2 Vcf1 Vcl Vegfb Veph1 Vezf1 Vgll4 Vhl Vill Vim Vipas39 Vipr1 Virma Vma12 Vma22 Vmac Vnn1 Vps11 Vps13c Vps13d Vps16 Vps18
Vps26a Vps26b Vps26c Vps33b Vps35l Vps36 Vps37a Vps37b Vps39 Vps4a Vps50 Vps51 Vps52 Vps53 Vps54 Vps72 Vps8 Vrk1 Vrk3 Vsig10 Vsir Vta1 Wars1 Wars2 Washc2c
Washc5 Wasl Wbp4 Wdfy1 Wdfy2 Wdr11 Wdr12 Wdr13 Wdr18 Wdr20 Wdr24 Wdr3 Wdr33 Wdr36 Wdr37 Wdr41 Wdr43 Wdr45 Wdr45b Wdr46 Wdr48 Wdr5 Wdr59 Wdr6 Wdr7
Wdr70 Wdr74 Wdr75 Wdr81 Wdr82 Wdr83 Wdr91 Wdsub1 Wdtc1 Wfdc1 Whamm Wipi2 Wnk1 Wrap53 Wrap73 Wrnip1 Wsb2 Wtap Wwc1 Wwc3 Wwox Wwp2 Wwtr1 Xab2 Xaf1
Xkr8 Xkr9 Xpc Xpnpep1 Xpnpep3 Xpo1 Xpo5 Xpo6 Xpo7 Xpr1 Xrcc1 Xrcc4 Xrcc5 Xrcc6 Xrn2 Xtbd1 Xylt2 Yae1 Yaf2 Yap1 Yars1 Yars2 Ybx3 Yeats2 Yes1
Yipf2 Yipf3 Yipf6 Yju2 Ykt6 Ylpm1 Yod1 Ypel2 Ypel3 Yrdc Ythdc1 Ythdf1 Ythdf2 Ywhag Yy1 Zbtb11 Zbtb14 Zbtb16 Zbtb18 Zbtb21 Zbtb35 Zbtb38 Zbtb4 Zbtb43 Zbtb44
Zbtb5 Zbtb6 Zbtb7a Zbtb7b Zbtb8os Zc3h13 Zc3h14 Zc3h15 Zc3h18 Zc3h7a Zc3hav1 Zc3hc1 Zcchc14 Zcchc17 Zcchc2 Zcchc24 Zcchc7 Zcchc8 Zcrb1 Zdhhc15 Zdhhc16 Zdhhc17 Zdhhc2 Zdhhc20 Zdhhc3
Zdhhc5 Zdhhc7 Zdhhc9 Zeb1 Zeb2 Zer1 Zfand1 Zfand2a Zfand2b Zfand5 Zfp105 Zfp110 Zfp133 Zfp146 Zfp148 Zfp18 Zfp180 Zfp189 Zfp212 Zfp217 Zfp24 Zfp251 Zfp263 Zfp266 Zfp267
Zfp276 Zfp277 Zfp292 Zfp317 Zfp318 Zfp322a Zfp324 Zfp326 Zfp330 Zfp335 Zfp35 Zfp354a Zfp384 Zfp386 Zfp394 Zfp41 Zfp410 Zfp422 Zfp444 Zfp445 Zfp451 Zfp455l1 Zfp46 Zfp472 Zfp496
Zfp507 Zfp512b Zfp518b Zfp597 Zfp598 Zfp612 Zfp637 Zfp638 Zfp639 Zfp644 Zfp652 Zfp654 Zfp672 Zfp68 Zfp69 Zfp709 Zfp715 Zfp717 Zfp729 Zfp748 Zfp770 Zfp771 Zfp787 Zfp800 Zfp830
Zfp868 Zfp869 Zfp874b Zfp91 Zfp949 Zfp952 Zfp958 Zfp964 Zfr Zftraf1 Zfx Zfyve1 Zfyve19 Zfyve9 Zgpat Zhx1 Zhx2 Zhx3 Zkscan1 Zmat2 Zmym1 Zmym2 Zmym3 Zmym4 Zmym5
Zmym6 Zmynd11 Zmynd8 Znf740 Znfx1 Zng1a Znhit2 Znhit3 Znrd2 Znrf1 Zpr1 Zranb1 Zrsr2-ps1 Zscan21 Zswim6 Zup1 Zwint Zxdc Zyx Zzef1 Zzz3

Genes annotated directly: confidence 2, BodyMap | confidence 1, MIT (718):
Acacb, Fam8a1, Vps41, Tpmt, Apol3l1, Abca8a, Xiap, Gldc, Ndst1, Lgals8, Mgmt, Lgmn, Pls3, Creld2, Rnf13, Atp5mk-ps2, Calm2, Gpbp1, Ivns1abp, Glrx3, Ccdc50, Echdc2, Itfg1, Stra6l, Acad10,
Lpar6, Pik3r1, Nrbp1, Sacm1l, Acaca, Slc35e2b, Trim5, Ergic2, Fech, Lrpprc, Casp3, Ces2h, Cacul1, Amt, Celf1, Irf6, Txndc15, Ssu72, Rab8a, Ehd3, Tmem38b, Copg1, Cmtr1, Arpc4, Tor1aip2,
Cds2, Snx5, Mgam, Crat, Nampt, Gmps, Lratd2, Erg28, Pnpla8, Aadac, Ecsit, Itpa, Plk2, Trpc4ap, Wdr26, Fermt2, Lin7c, Fbxw2, Pdcd6, Pals2, Ngly1, Tmed7, Tent2, Tp53inp1, Stard5,
Rcbtb1, Gnai2, rCG_63270, Smc6, Rpl22l1, Scpep1, Kyat1, Scd2, Arpc5, Id3, Rfk, Eif3a, Guk1, Taok1, Mocs1, Gsap, Vps35, Efna1, Rarb, Secisbp2l, Mmp14, Npc1, Timm44, Zfand6, Smu1,
Lmbrd1, Nucks1, Srsf3, Rab18, Vps4b, Usp15, Cnot1, Gprin3, Ifnar2, Clic4, Pcyox1, Abcg3l3, Lrp6, Pign, Ypel5, Gatad1, Krcc1, Papola, Tmem123, Uqcrb, Pten, Bkgd, Cs, Cbx1, Med13,
Trip12, Timm17a, Plekhb1, Idi1, Erlin1, Hacd3, Anks4b, Eif3el1, Ccdc47, Elavl1, Bltp1, Hspa4, Ttc39c, Maea, Crls1, Ggnbp2, Tmem33, Tapt1, Nt5e, Ncstn, Eif3b, Rheb, Luc7l2, rCG_61997, Amd1,
Edem3, Eif3j, Paics, Nags, Rnf103, Crbn, Tor1aip2-2, Polr2j, Arl6ip5, Ciao2a, Rmdn1, Serpinb9b, Tlcd4, Polg, Znrf2, Cd5l, Ube2g1, Egfr, Mtus1, Cxadr, Plekhb2, Mlx, Ufsp2, Pkp4, Tmem41b,
Etf1, Cfp, Cdh17, Arhgef12, Il33, Rn5s, Cebpg, Pdzk1, Aldh1b1, Dars1, Tm9sf4, St3gal6, Mrpl14, Riok3, Trappc13, Sdr39u1, C5h1orf174, Pnpla3, Wwp1, Ptprd, M6pr, Klhl24, Thumpd1, Antxr2, Acy3,
Arpc1a, Ephx2, Erap1, Pdcd6ip, Snx13, Pdk4, Stag2, Parp9, Sirt3, Fam107b, Arhgap5, Rbis, Mrpl18, Psmd5, Abhd5, Fndc3a, Man1a2, Acp1, Sgpl1, Eif1a, Sec16b, Glyr1, Nckap1, Stat2, Dcaf8,
Zranb2, Cops4, Sars1, Sumo4, Sin3b, Mtx2, Chuk, Smim7, Rab1b, RT1-Da, Cflar, Ece1, Ube2v1, Scfd1, Rab10, Sf3b1, Ctnna1, Lpgat1, Apool, Tomm20, Nectin3, Dele1, Plin3, Sec22b, Paip2,
Dpp3, Hsdl2, Cdc123, Slc13a4, Erbin, Srsf1, G3bp2, Arl6ip1, Ociad2, Mgat2, Pds5a, Picalm, Cept1, Sdr9c7, Apol9a, Srr, Slc16a7, Slc16a4, Copg2, Ccny, Shpk, Arln, Aox4, Itgb1, Ndufs1,
Slc25a30, Ctsf, Ddx1, Fbxl5, Rmdn2, Dag1, Cd1d1, Mars1, Galnt1, Pa2g4, Mmut, Ahr, Immt, Nmt1, Scarb2, Ppip5k2, Rabggtb, Vsig4, Chka, Gnpnat1, Ecpas, Depp1, Twf1, Cct8, Gmfb,
Son, Rig1, Flnb, Uqcr10, Snrnp200, Actr2, Prox1, Pmm2, Dpm3, Cd2ap, Slc22a23, Yipf4, Ltap1, Sdhaf2, Rap1b, Washc4, Bag1, Psmb10, Ctsz, C9h2orf72, Ifi47, Fyttd1, Nfx1, Tmem167a, Amdhd1,
Sec23a, Oplah, Slc28a2, Ostf1, Ccl6, Ubr2, Stx5, Ugt2b34l1, Bltp2, Larp4b, Atl3, Ccnl1, Washc3, Mrpl32, Clk4, Fcgr2b, Wdr1, Bzw1, Psma3, Hacd2, Rab6a, Cul1, Sepsecs, Parp14, Rabep1,
Dgkq, Lactb, Dhx15, Tmem135, Tut7, Larp1, Commd6, Mylk, Cldn1, Kpna4, Nmi, Gid8, Txnrd1, Sfr1, Usp9x, Alg11, Rnf213, Api5, Igtp, Tln1, Ppp1r15b, Mapk6, Cops5, Cct2, Fbxo3,
Pmvk, Ube2f, Fkbp3, Pfdn1, Lamtor1, Gas2, Srp54a, Mgll, Rnf4, Lars1, Rars1, Ptprj, Ogdh, Sub1, Ythdf3, Isca1, Rtcb, Slc30a1, Rnf139, Frrs1, Akr1c19, Ptgr2, Eef1d, Mrpl16, Vti1a,
Lcn12, Rock1, Marchf7, Mindy3, Prpf40a, Fggy, Rnf141, Psmd6, Marchf8, Mbnl2, Acss2, Atp6v1h, Hnrnph1, Ero1b, C1galt1, Marchf5, Tstd1, Cmas, Dgkd, Pdk1, Arl5a, Myo1b, Adss2, Arhgap29, Prxl2a,
Marchf6, Ctnnd1, Sdcbp, Ipo5, Rnd3, Tex2, Atrn, Stip1, Xpot, Stt3b, Gng10, Tra2b, Pdha1, Dennd5b, Dynlt3, Tma7, Septin2, Rab9a, Usp24, Iqgap2, Pi4k2b, Acbd5, Cacybp, Txndc12, Eif4a3,
Perp, Yeats4, Lgr4, Il1r1, Tvp23b, Rpl8-ps7, Coq3, Bet1, Atp6ap2, Ptpa, Fcf1, Gda, Eif5, Tgoln2, Isoc2b, Psmd12, Usp47, Rcbtb2, Wsb1, Usp7, Atg3, Ctss, Hectd1, Rmnd5a, Naxd,
Prpf8, Ireb2, A1cf, Ubr3, Ncoa4, Cops2, Thrap3, Cast, Pigk, Rab14, Dnaja2, Ide, Ube2i, Polr2k, Lrrc58, Plaa, Rnf14, Pafah1b1, Ctdsp2, Eid1, Ubr5, Slc17a1, Gfm1, Trir, Mdm4,
Onecut1, Eapp, Galnt11, Pef1, Prkaa2, Ube4a, Coasy, Igsf5, Cd82, Nucb2, Mrc1, Txnip, Crk, Psmc6, Zdhhc6, Stat1, Rplp2l2, Vps29, Cand1, Cap1, Pdp2, Tspan7, Maoa, Etfrf1, Aco2,
Tapbp, Cyp7a1, Csnk2a1, Fam120a, Rpa3, Cyp2j4, Sptan1, Fbxo9, Clcn4, Nme1, Nnt, Ndfip2, Ap2a2, Ndel1, F1M5V3_RAT, Ascc3, Cdk4, Yipf1, Erlec1, Tomm22, Rad21, Mipep, Cndp2, Ppp6c, Ranbp2,
Ggct, Cab39, Chp1, Nr3c1, Aga, Dstn, Tardbp, Vcpip1, Id4, Nono, Osbpl11, Nln, Ubl3, LOC680227, Rbm47, Dipk2a, Dtx3l, Tgfbr2, Psmd13, Chmp5, Stat3, Zfp207, Dram2, Pcnp, Sec23b,
Dynll1, Ppp4r3b, Me1, Sumo2, Slc29a1, Lrrc59, Wac, Ppp6r3, Dbt, Hnrnph2, Prkaca, Reep3, Pitpnb, Pde3b, Mlc1, Dusp6, Ipo7, Hycc2, Atp2c1, Mrps33, Nub1, Mtdh, Sptbn1, Tmed5, Sumo1,
Tceal8, Golph3, Pank3, Spryd7, Abce1, D4A4W9_RAT, Rmnd1, Acadsb, Ndufs4, Aasdhppt, Rbbp7, Ywhab, Tmem106b, Opa1, Snx2, Mal2, Man2a1, Ppp1cb, Gnb1, Dcaf13, Cops8, Kpnb1, Gng5, Mrpl22, Caprin1,
Ube3c, Zmpste24, Ubxn4, Ttc39b, Mbnl1, Alcam, Mrps25, Ces2j, Faf1, Arpc1b, C17h6orf62-ps1, Eif2ak1, Dsc2, Atf6, Ppp4r2, Hyal1, Evi5, Plxna2, Spag9, Enpp3, Pnrc2, Slc16a1, Tcea1, Rab11a, Zyg11b,
Abca6, Txndc9, Gnai3, Erh, Dnajb9, Cyfip1, Pcmtd1, Dld, Spcs3, Eif3m, Atraid, Vmp1, Ube2l3, Bsdc1, Dpp4, Khnyn, Calm3, Ifi35, Rpl7l1, Cpne3, Marco, Cpeb4, Klhl25, Actr10, Oaz2,
Akt2, Uxt, Rnf149, Slc30a10, Atp11c, Mcee, Gabarapl2, Angptl4, Nars1, Sppl2a, Uggt1, Iyd, Tmem208, Fam91a1, Vamp7, Cycs, Ibtk, Osbpl9, Mfn1, Septin7, Csnk1a1, Kcmf1, Smim10l1, Bnip3, Arpp19,
Abca1, Hbp1, Yipf5, Nr3c1-2, Dera, Cbr4, Polr2b, Ppm1k, Clk1, Psmg1, Eif3d, Rbm5, Etnppl, Eif2s1, Txndc17, Glod4, Bnip3l, Actr3

Genes annotated directly: confidence 3, BodyMap | confidence 2, MIT (257):
Serpinf2 Ghitm Sult1b1 Gcdh Plin2 Acaa2 Cyp4b1 Otc Tat Cnbp G3V9J1_RAT Rpl35 Ctsl Apob Prdx1 Sqstm1 Itm2b Fah Eci2 C8g Abhd2 Prdx5 Cox4i1 F13b Sdha
Lcat Uqcrfs1 Apof Ctsc Amacr Oaz1 Rpl14 C5 Rpl27 Gk Coq8a Bsg Sult1a1 Rpl18 Serpina3m Mdh1 Uqcrh Itih2 Ppib Tmsb4x Hsp90ab1 Cyp2b3 Ftcd Aldh3a2 Abcb11
Txn1 Cpb2 Proc Cyp2c12 Mbl1 Ghr Rps12 Fasn C6 Lap3 Kynu St6gal1 Pdia6 Atp5f1e Acsl4 Aldh9a1 Srd5a1 Dhrs7l1 Acly Asl Pah Dpt Atp5pd Apom Etfa
Rpl21 Grhpr Acsl5 Rpl19 Idh1 Atp5me Acox2 Hspd1 Atp5mf Rpl36al-2 Uox Hibadh Canx Ccl9 Dnajc3 Insig2 Rpsa Atp5f1a Cox7c Slco1a2 Amy1 Ctsb Akr1c13 Pnp Pdia4
Elovl5 G0s2 Ttpa Oat Cd302 Lonp2 Mpc2 Nme2 Tmed2 Rpl4 Nit2 mt-Nd3 Psmb4 Hao2 Cmbl Arrdc3 Rpl13a Dnaja1 Pxmp2 C8b Acadvl Hsp90b1 Slc38a4 Cox6a1 Rpl23
Tkfc Lactb2 Cd164 Hsd17b4 Atp5mg C8a Hal Asgr1 C4bpb Calm1 Tdo2 Akr1c2 Glyat Lipa Rps14 Mpc1 Ifi27l2a Atp5po Rpl3 F10 Fdps Ube2d3 Agmo F9 Upb1
Cfh Atp5mc1 Atp5mc3 Dgat2 Abcc2 Ldha Vcp Fbp1 Hadh Ugt2b35 Slc25a3 Adipor2 Creb3l3 Slc10a1 Slc27a5 Tmem176b Gamt Adk Akr1c14 Slc2a2 Gbe1 Rplp1 Gstz1 Cyp51 Dcaf11
Adtrp Glul Sult2a1 Rps5 Angptl3 Skp1 Insig1 Ssr3 Sec61a1 Ndufb9 Slc27a2 C1s Inhca Akr1a1 Serpind1 Hsd3b7 Aldh8a1 C1r Hgd Hmgcs1 Tmem205 Fau Rps23 Ugp2 Cd81

Term: liver
1: A large very vascular glandular organ of vertebrates that secretes bile and causes important changes in many of the substances contained in the blood (as by converting sugars into glycogen which it stores up until required and by forming urea). 2: Any of various large compound glands associated with the digestive tract of invertebrate animals and probably concerned with the secretion of digestive enzymes.
Identifier: BTO:0000759
Parent terms: is a digestive gland; is a viscus
